GO term: rRNA catabolic process
Species: Schizosaccharomyces pombe
Database: Gene Ontology annotations
Description: The chemical reactions and pathways resulting in the breakdown of rRNA, ribosomal RNA, a structural constituent of ribosomes.
Identifier: GO:0016075
Synonyms: rRNA breakdown; rRNA catabolism; rRNA degradation
Parent terms: is a RNA catabolic process; is a rRNA metabolic process
Child terms with annotated genes: nonfunctional rRNA decay (14)
Aspect: biological process
Evidence codes: IBA biological aspect of ancestor; ISO sequence orthology

Genes annotated directly (3):
- air1 (TRAMP complex zinc knuckle subunit Air1): involved in, ISO
- pud1 (pseudouridine-5'-phosphatase Pud1): involved in, ISO
- SPOM_SPCC1020.07 (pseudouridine-5'-phosphatase): involved in, ISO

Genes annotated directly: involved in, IBA (8):
- rrp41 (exosome 3'-5' phosphorolytic exoribonuclease Rrp41)
- mtr3 (exosome complex component mtr3)
- rrp46 (exosome subunit Rrp46)
- rrp42 (exosome subunit Rrp42)
- rrp45 (exosome subunit Rrp45)
- dis3 (3'-5' exoribonuclease subunit Dis3)
- rrp43 (exosome subunit Rrp43)
- exo2 (exonuclease II Exo2)

Further genes annotated to more specific terms (7):
mms1 rrp4 rrp6 csl4 cti1 rrp40 crt10
